Organism: Synechococcus elongatus PCC 7942
Source: iModulonDB, dataset elprecise300
Method: independent component analysis of an RNA expression compendium
Expression variance explained: 0.39%

Member genes:
- Synpcc7942_0064

iModulon: SG_8 iModulon
Category: single_gene
